# natural killer cell tolerance induction

Organism: Mus musculus
Source: Gene Ontology annotations
Aspect: biological process
Evidence codes: IEA electronic annotation; ISO sequence orthology

Tolerance induction of natural killer cells.

Genes annotated directly (1):
- Havcr2 (hepatitis A virus cellular receptor 2): involved in, IEA; ISO

Identifier: GO:0002519
Synonyms: NK cell tolerance induction
Parent terms: is a tolerance induction
